Set: gck
Species: Homo sapiens
Database: Harmonizome dataset GeneRIF Biological Term Annotations
Description: glucokinase (hexokinase 4). Hexokinases phosphorylate glucose to produce glucose-6-phosphate, the first step in most glucose metabolism pathways. Alternative splicing of this gene results in three tissue-specific forms of glucokinase, one found in pancreatic islet beta cells and two found in liver. The protein localizes to the outer membrane of mitochondria. In contrast to other forms of hexokinase, this enzyme is not inhibited by its product glucose-6-phosphate but remains active while glucose is abundant. Mutations in this gene have been associated with non-insulin dependent diabetes mellitus (NIDDM), maturity onset diabetes of the young, type 2 (MODY2) and persistent hyperinsulinemic hypoglycemia of infancy (PHHI). [provided by RefSeq, Apr 2009] (NCBI Entrez Gene Database, 2645)
Set type: biological term
Association: gene-biological term associations from literature-supported statements describing functions of genes
Measurement: association by literature curation

Genes (22):
BMP15, HNF1A, MAPK8, ATF3, SORBS1, GLIS3, MAPK14, MAP3K11, KCNJ11, GCKR, ABCC8, HNF4A, G6PC2, APOA5, ADPGK, HBA1, MAP3K10, CCN4, INS, GDF9, MTNR1B, GCK
